Trachea_CT1_basal cell of epithelium of trachea
Homo sapiens, Harmonizome dataset HuBMAP ASCT+B Annotations

Link: http://purl.obolibrary.org/obo/CL_1000348
Set type: cell type
Association: gene-cell type associations from curated genetic association studies
Measurement: association by various assays and literature curation

Genes (9):
NGFR, EPCAM, KRT5, ELF3, TSPAN1, CDH1, TRPC6, TP63, FXYD3
